GO term: neuronal cell body membrane
Species: Rattus norvegicus
Database: Gene Ontology annotations
Description: The plasma membrane of a neuron cell body - excludes the plasma membrane of cell projections such as axons and dendrites.
Identifier: GO:0032809
Synonyms: neuron cell body membrane; neuronal cell soma membrane
Parent terms: is a cell body membrane; part of neuronal cell body
Aspect: cellular component
Evidence codes: IBA biological aspect of ancestor; IDA direct assay; IEA electronic annotation; IMP mutant phenotype; ISO sequence orthology; ISS sequence or structural similarity

Genes annotated directly (37):
- Adcy8 (adenylate cyclase 8): located in, IDA PMID:16258073; IEA; ISO
- Adrb2 (adrenoceptor beta 2): located in, IDA PMID:11441182
- Amigo1 (adhesion molecule with Ig like domain 1): is active in, IBA | located in, ISS; IEA; ISO
- Aqp1 (aquaporin 1): located in, IDA PMID:16309835
- Atp2b1 (ATPase plasma membrane Ca2+ transporting 1): located in, IDA PMID:20575074
- Atp2b2 (ATPase plasma membrane Ca2+ transporting 2): located in, IDA PMID:17596212
- Cadm2 (cell adhesion molecule 2): is active in, IBA | located in, IDA PMID:17724124
- Cd22 (CD22 molecule): located in, ISO
- Cx3cr1 (C-X3-C motif chemokine receptor 1): located in, IDA PMID:10869418; IDA (part of hippocampal neuron) PMID:10869418
- Dab2ip (DAB2 interacting protein): located in, ISS; ISO
- Flrt1 (fibronectin leucine rich transmembrane protein 1): located in, ISO
- Gabra5 (gamma-aminobutyric acid type A receptor subunit alpha 5): located in, IDA PMID:15246695
- Gabra6 (gamma-aminobutyric acid type A receptor subunit alpha6): located in, IDA PMID:8613776
- Gria1 (glutamate ionotropic receptor AMPA type subunit 1): located in, IDA PMID:10985351
- Hpca (hippocalcin): located in, IDA PMID:8233019
- Il6r (interleukin 6 receptor): located in, IDA PMID:8921254
- Il6st (interleukin 6 cytokine family signal transducer): located in, IDA PMID:8921254
- Insr (insulin receptor): located in, IDA (part of hippocampal neuron; existence overlaps cellular response to amyloid-beta) PMID:19188609
- Kcna2 (potassium voltage-gated channel subfamily A member 2): located in, ISS; IEA; ISO
- Kcnb1 (potassium voltage-gated channel subfamily B member 1): is active in, IBA | located in, IDA PMID:12954870; IDA PMID:14608003; IDA PMID:19014551; IDA PMID:19077057; 6 more
- Kcnb2 (potassium voltage-gated channel subfamily B member 2): located in, IDA PMID:20202934; IEA
- Kcnc1 (potassium voltage-gated channel subfamily C member 1): is active in, IBA | located in, IDA PMID:12954870; IDA PMID:18256021; IEA; ISO
- Kcnc2 (potassium voltage-gated channel subfamily C member 2): is active in, IBA | located in, IDA PMID:10482766; IDA PMID:7643197; ISO
- Kcnc3 (potassium voltage-gated channel subfamily C member 3): is active in, IBA | located in, ISO
- Kcnc4 (potassium voltage-gated channel subfamily C member 4): is active in, IBA
- Kcnd2 (potassium voltage-gated channel subfamily D member 2): located in, IDA PMID:9070739
- Kcne3 (potassium voltage-gated channel subfamily E regulatory subunit 3): located in, ISS; IEA
- Kcnj6 (potassium inwardly-rectifying channel, subfamily J, member 6): located in, IDA PMID:15305864
- Ngfr (nerve growth factor receptor): located in, IDA PMID:9521535
- Piezo2 (piezo-type mechanosensitive ion channel component 2): located in, ISO
- Reg1a (regenerating family member 1 alpha): located in, IDA PMID:22158612
- Rgs8 (regulator of G-protein signaling 8): located in, IDA PMID:12880183
- Slc4a8 (solute carrier family 4 member 8): located in, IEA; ISO
- Slc6a2 (solute carrier family 6 member 2): is active in, IBA
- Tacr3 (tachykinin receptor 3): located in, IDA PMID:16357093
- Thy1 (Thy-1 cell surface antigen): located in, IDA PMID:22479590
- Unc5a (unc-5 netrin receptor A): located in, IMP PMID:19755150
